# PMC10375783__F3

Organism: Homo sapiens
Source: Harmonizome dataset PFOCR Pathway Figure Associations 2024
Set type: pathway
Association: protein-pathway associations extracted from figures in published literature
Measurement: association by literature curation

Ferroptosis: a novel regulated cell death participating in cellular stress response, radiotherapy, and immunotherapy (Pathway Figure Optical Character Recognition, )

Genes (10):
- ACSL4 (acyl-CoA synthetase long chain family member 4)
- ATM (ATM serine/threonine kinase)
- HMGB1 (high mobility group box 1)
- IFNG (interferon gamma)
- KRAS (KRas proto-oncogene, GTPase)
- LPCAT3 (lysophosphatidylcholine acyltransferase 3)
- SLC3A2 (solute carrier family 3 member 2)
- SLC7A11 (solute carrier family 7 member 11)
- STAT1 (signal transducer and activator of transcription 1)
- TGFB1 (transforming growth factor beta 1)

Study: PMC10375783
Link: https://pfocr.wikipathways.org/figures/PMC10375783__F3.html
